Glucosidase complex
Homo sapiens, Enrichr library Jensen COMPARTMENTS

Set type: proteins located in a subcellular compartment
Resource: http://compartments.jensenlab.org/

Genes (124):
- ACE (angiotensin I converting enzyme)
- ADRA1D (adrenoceptor alpha 1D)
- AGL (amylo-alpha-1,6-glucosidase and 4-alpha-glucanotransferase)
- ALPK1 (alpha kinase 1)
- ANO5 (anoctamin 5)
- ANPEP (alanyl aminopeptidase, membrane)
- ARSA (arylsulfatase A)
- BBS2 (Bardet-Biedl syndrome 2)
- BRS3 (bombesin receptor subtype 3)
- BSG (basigin (Ok blood group))
- CALR (calreticulin)
- CANX (calnexin)
- CAPN1 (calpain 1)
- CBY1 (chibby 1, beta catenin antagonist)
- CCL16 (C-C motif chemokine ligand 16)
- CDX1 (caudal type homeobox 1)
- CDX2 (caudal type homeobox 2)
- CFTR (CF transmembrane conductance regulator)
- CRPPA (CDP-L-ribitol pyrophosphorylase A)
- CTSD (cathepsin D)
- CYP4V2 (cytochrome P450 family 4 subfamily V member 2)
- DEFA5 (defensin alpha 5)
- DNAJB6 (DnaJ heat shock protein family (Hsp40) member B6)
- DNM1 (dynamin 1)
- DPP4 (dipeptidyl peptidase 4)
- EDEM1 (ER degradation enhancing alpha-mannosidase like protein 1)
- EMB (embigin)
- ENGASE (endo-beta-N-acetylglucosaminidase)
- ENPEP (glutamyl aminopeptidase)
- ERF (ETS2 repressor factor)
- ERLEC1 (endoplasmic reticulum lectin 1)
- ERVW-1 (endogenous retrovirus group W member 1, envelope)
- FAP (fibroblast activation protein alpha)
- FCER1A (Fc epsilon receptor Ia)
- FCN1 (ficolin 1)
- FKRP (fukutin related protein)
- GAA (alpha glucosidase)
- GALC (galactosylceramidase)
- GANAB (glucosidase II alpha subunit)
- GANC (glucosidase alpha, neutral C)
- GBA1 (glucosylceramidase beta 1)
- GCG (glucagon)
- GCNT1 (glucosaminyl (N-acetyl) transferase 1)
- GCNT3 (glucosaminyl (N-acetyl) transferase 3, mucin type)
- GCNT4 (glucosaminyl (N-acetyl) transferase 4)
- GIP (gastric inhibitory polypeptide)
- GLB1 (galactosidase beta 1)
- GMPPB (GDP-mannose pyrophosphorylase B)
- GYG2 (glycogenin 2)
- HMGCS2 (3-hydroxy-3-methylglutaryl-CoA synthase 2)
- HNRNPDL (heterogeneous nuclear ribonucleoprotein D like)
- HOPX (HOP homeobox)
- IDUA (alpha-L-iduronidase)
- IGF2R (insulin like growth factor 2 receptor)
- IL1R2 (interleukin 1 receptor type 2)
- INS (insulin)
- ISX (intestine specific homeobox)
- KIF5C (kinesin family member 5C)
- KRT19 (keratin 19)
- LAMP2 (lysosome associated membrane protein 2)
- LCT (lactase)
- LIMS2 (LIM zinc finger domain containing 2)
- MAFA (MAF bZIP transcription factor A)
- MGAM (maltase-glucoamylase)
- MOGS (mannosyl-oligosaccharide glucosidase)
- MSMB (microseminoprotein beta)
- MUC13 (mucin 13, cell surface associated)
- MUC2 (mucin 2, oligomeric mucus/gel-forming)
- MYO1A (myosin IA)
- MYRF (myelin regulatory factor)
- NAGK (N-acetylglucosamine kinase)
- NGLY1 (N-glycanase 1)
- NIT1 (nitrilase 1)
- NOTO (notochord homeobox)
- NPEPPS (aminopeptidase puromycin sensitive)
- PAX4 (paired box 4)
- PDIA3 (protein disulfide isomerase family A member 3)
- PGAM1 (phosphoglycerate mutase 1)
- PI4KA (phosphatidylinositol 4-kinase alpha)
- PKD1 (polycystin 1, transient receptor potential channel interacting)
- PKD2 (polycystin 2, transient receptor potential cation channel)
- PKHD1 (PKHD1 ciliary IPT domain containing fibrocystin/polyductin)
- PMP2 (peripheral myelin protein 2)
- POLK (DNA polymerase kappa)
- POMGNT1 (protein O-linked mannose N-acetylglucosaminyltransferase 1 (beta 1,2-))
- POMT1 (protein O-mannosyltransferase 1)
- POMT2 (protein O-mannosyltransferase 2)
- PRKCSH (PRKCSH beta subunit of glucosidase II)
- PYGB (glycogen phosphorylase B)
- PYGL (glycogen phosphorylase L)
- PYGM (glycogen phosphorylase, muscle associated)
- RPL35A (ribosomal protein L35a)
- S100A11 (S100 calcium binding protein A11)
- SEC63 (SEC63 protein translocation regulator)
- SERPINA1 (serpin family A member 1)
- SERPINB10 (serpin family B member 10)
- SGSH (N-sulfoglucosamine sulfohydrolase)
- SI (sucrase-isomaltase)
- SLC2A2 (solute carrier family 2 member 2)
- SLC2A5 (solute carrier family 2 member 5)
- SLC5A1 (solute carrier family 5 member 1)
- SLC5A11 (solute carrier family 5 member 11)
- SLC5A2 (solute carrier family 5 member 2)
- SLC5A3 (solute carrier family 5 member 3)
- SLC5A4 (solute carrier family 5 member 4)
- SLC67A1 (solute carrier family 67 member 1)
- SLFN12 (schlafen family member 12)
- SMPD1 (sphingomyelin phosphodiesterase 1)
- STBD1 (starch binding domain 1)
- STX3 (syntaxin 3)
- STXBP2 (syntaxin binding protein 2)
- SYN3 (synapsin III)
- SYT7 (synaptotagmin 7)
- TAS1R2 (taste 1 receptor member 2)
- TJP1 (tight junction protein 1)
- TKT (transketolase)
- TMPRSS15 (transmembrane serine protease 15)
- TNPO3 (transportin 3)
- TPP2 (tripeptidyl peptidase 2)
- TRAPPC11 (trafficking protein particle complex subunit 11)
- TREH (trehalase)
- TRIM32 (tripartite motif containing 32)
- UGGT1 (UDP-glucose glycoprotein glucosyltransferase 1)
- VAMP5 (vesicle associated membrane protein 5)
